AMPA selective glutamate receptor signaling pathway
Canis lupus familiaris, Gene Ontology annotations

The series of molecular signals initiated by glutamate binding to an AMPA-selective glutamate receptor on the surface of the target cell, followed by the movement of ions through a channel in the receptor complex, and ending with the regulation of a downstream cellular process, e.g. transcription.

Identifier: GO:0098990
Parent terms: is a ionotropic glutamate receptor signaling pathway
Aspect: biological process
Evidence codes: IEA electronic annotation

Genes annotated directly (1):
- ADRB2 (adrenoceptor beta 2): involved in, IEA
